# establishment of centrosome localization

Organism: Danio rerio
Source: Gene Ontology annotations
Aspect: biological process
Evidence codes: IMP mutant phenotype

The directed movement of the centrosome to a specific location.

Genes annotated directly (1):
- pard3ab (par-3 family cell polarity regulator alpha, b): acts upstream of or within, IMP PMID:20138861

Identifier: GO:0051660
Synonyms: centrosome positioning; establishment of centrosome localisation
Parent terms: is a centrosome localization; is a establishment of localization in cell; is a establishment of organelle localization
